COPS6
Homo sapiens, miEAA, miRTarBase mature

microRNAs (6):
hsa-let-7f-5p, hsa-let-7i-5p, hsa-miR-328-3p, hsa-miR-92a-3p, hsa-let-7e-3p, hsa-let-7c-5p
